# epilepsy

Organism: Homo sapiens
Source: Harmonizome dataset GAD Gene-Disease Associations
Set type: disease
Association: gene-disease associations curated from genetic association studies
Measurement: genetic association by data aggregation from genome-wide association and other genetic association studies

A brain disease that is characterized by the occurrance of at least two unprovoked seizures resulting from a persistent epileptogenic abnormality of the brain that is able to spontaneously generate paroxysmal activity and typically manifested by sudden brief episodes of altered or diminished consciousness, involuntary movements, or convulsions. (Human Disease Ontology, DOID_1826)

Genes (51):
- ABCB1 (ATP binding cassette subfamily B member 1)
- ABCC2 (ATP binding cassette subfamily C member 2)
- BDNF (brain derived neurotrophic factor)
- CACNA1A (calcium voltage-gated channel subunit alpha1 A)
- CACNA1H (calcium voltage-gated channel subunit alpha1 H)
- CAMSAP2 (calmodulin regulated spectrin associated protein family member 2)
- CHRNA4 (cholinergic receptor nicotinic alpha 4 subunit)
- CNTNAP2 (contactin associated protein 2)
- CSTB (cystatin B)
- CYP1A2 (cytochrome P450 family 1 subfamily A member 2)
- CYP2A6 (cytochrome P450 family 2 subfamily A member 6)
- CYP2B6 (cytochrome P450 family 2 subfamily B member 6)
- CYP2C19 (cytochrome P450 family 2 subfamily C member 19)
- CYP2C8 (cytochrome P450 family 2 subfamily C member 8)
- CYP2C9 (cytochrome P450 family 2 subfamily C member 9)
- CYP3A4 (cytochrome P450 family 3 subfamily A member 4)
- CYP3A5 (cytochrome P450 family 3 subfamily A member 5)
- EPHX1 (epoxide hydrolase 1)
- GABRA1 (gamma-aminobutyric acid type A receptor subunit alpha1)
- GABRA5 (gamma-aminobutyric acid type A receptor subunit alpha5)
- GABRB1 (gamma-aminobutyric acid type A receptor subunit beta1)
- GABRB3 (gamma-aminobutyric acid type A receptor subunit beta3)
- GABRD (gamma-aminobutyric acid type A receptor subunit delta)
- GABRG2 (gamma-aminobutyric acid type A receptor subunit gamma2)
- GRIK1 (glutamate ionotropic receptor kainate type subunit 1)
- GSTM1 (glutathione S-transferase mu 1)
- GSTT1 (glutathione S-transferase theta 1)
- HLA-DRB1 (major histocompatibility complex, class II, DR beta 1)
- HP (haptoglobin)
- KCNJ10 (potassium inwardly rectifying channel subfamily J member 10)
- KCNJ3 (potassium inwardly rectifying channel subfamily J member 3)
- KCNJ9 (potassium inwardly rectifying channel subfamily J member 9)
- KHDRBS3 (KH RNA binding domain containing, signal transduction associated 3)
- LGI4 (leucine rich repeat LGI family member 4)
- MAOA (monoamine oxidase A)
- MTHFR (methylenetetrahydrofolate reductase)
- MTR (5-methyltetrahydrofolate-homocysteine methyltransferase)
- MTRR (5-methyltetrahydrofolate-homocysteine methyltransferase reductase)
- NR1I2 (nuclear receptor subfamily 1 group I member 2)
- OPRM1 (opioid receptor mu 1)
- PAX6 (paired box 6)
- PDYN (prodynorphin)
- RALBP1 (ralA binding protein 1)
- SCN1A (sodium voltage-gated channel alpha subunit 1)
- SCN1B (sodium voltage-gated channel beta subunit 1)
- SCN2A (sodium voltage-gated channel alpha subunit 2)
- SHMT1 (serine hydroxymethyltransferase 1)
- SLC4A3 (solute carrier family 4 member 3)
- UGT1A1 (UDP glucuronosyltransferase family 1 member A1)
- UGT1A6 (UDP glucuronosyltransferase family 1 member A6)
- UGT2B7 (UDP glucuronosyltransferase family 2 member B7)
